# Proteins Involved in Diffuse Large-B-Cell Lymphoma

Organism: Homo sapiens
Source: Enrichr library Elsevier Pathway Collection
Set type: genes taking part in a curated pathway
Resource: http://www.transgene.ru/disease-pathways/

Genes (61):
TGFB1, BCL10, MALT1, HSP90AA1, BCL6, PRKCB, HDAC3, STAT3, DAPK1, FOXP1, KDR, BCL2, FASN, CARD11, CKAP2, NBEAP1, AICDA, CCAR1, MTA1, RPS6KB1, IRF4, AKT1, XIAP, VIM, HDAC4,
ALK, IGH, ING1, RIPK4, TNFSF13B, HGFAC, YWHAZ, CDK1, IDO1, TIMP1, PRDM1, DNTT, KMT2A, CD40, XBP1, MIR155, MYC, TNFSF13, SPIB, BCL3, IL4, ATM, SMAD5, MIR421, PDE4B,
CAT, REL, IL10, TP53, PRDM2, MS4A1, IL21, MET, TCL1A, GMCL1, LGALS1
